Pathway: niacin metabolic pathway
Species: Rattus norvegicus
Database: Rat Genome Database Pathway Ontology annotations
Description: Those metabolic reactions involving niacin, also known as nicotinate, vitamin B3 or vitamin PP - a water-soluble vitamin. Niacin represents an essential nutrient and is also a precursor of NAD through a salvage pathway. Niacin is among the few vitamins humans can synthesize.
Identifier: PW:0001010
Parent terms: is a metabolic pathway of cofactors, vitamins, nutrients
Evidence codes: IEA electronic annotation; ISO sequence orthology

Genes annotated directly (3):
- Nmrk1 (nicotinamide riboside kinase 1): ISO from SMPDB
- Nt5c2 (5'-nucleotidase, cytosolic II): ISO from SMPDB
- Pnp (purine nucleoside phosphorylase): ISO from SMPDB

Genes annotated directly: IEA from KEGG (10):
Naprt, Aox2, Nt5e, Cd38, Enpp3, Nt5m, Nmnat1, Nt5c1a, Nt5c3a, Nt5c1b

Genes annotated directly: IEA from KEGG; ISO from SMPDB (11):
- Aox1 (aldehyde oxidase 1)
- Bst1 (bone marrow stromal cell antigen 1)
- Enpp1 (ectonucleotide pyrophosphatase/phosphodiesterase 1)
- Nadk (NAD kinase)
- Nadsyn1 (NAD synthetase 1)
- Nampt (nicotinamide phosphoribosyltransferase)
- Nmnat2 (nicotinamide nucleotide adenylyltransferase 2)
- Nnmt (nicotinamide N-methyltransferase)
- Nnt (nicotinamide nucleotide transhydrogenase)
- Nudt12 (nudix hydrolase 12)
- Qprt (quinolinate phosphoribosyltransferase)
